axon guidance (GO:0007411)
Rattus norvegicus, miEAA, GO Annotations indirect mature

microRNAs (17):
rno-miR-200a-3p, rno-miR-223-3p, rno-let-7d-5p, rno-miR-30b-5p, rno-miR-124-3p, rno-miR-409a-3p, rno-miR-376b-5p, rno-miR-125b-5p, rno-miR-93-5p, rno-miR-29a-3p, rno-miR-146a-5p, rno-miR-206-3p, rno-miR-134-5p, rno-miR-34a-3p, rno-miR-290, rno-miR-10b-5p, rno-miR-218a-5p
